Organism: Homo sapiens
Source: Harmonizome dataset GEO Signatures of Differentially Expressed Genes for Diseases
Set type: disease perturbation
Association: gene-disease associations by differential expression of gene following disease perturbation
Measurement: gene expression by microarray

Increased expression (300):
JAK3, KRT222, SPEM2, LOC100130548, AQP4, SPATA22, FLCN, KIAA1755, LOC285043, ALDOB, CPA2, LOC283112, CPA1, SLC45A2, RBMY1A1, PIM2, PKLR, OTX2, CNBD1, DRC11, LOC158434, RPS20, DEFA5, ERVMER34-1, ADCY8,
PTPN21, RAPGEF3, GRM1, KLHL4, DIO2, MSR1, TMEM200C, CALCA, MIPOL1, RPS6KA6, SIAE, H2BW2, ESR1, RGS11, HMGN2, SKA3, KMT5A, DKFZP547J0410, NKX3-1, EDNRB, H2AC15, REG1B, FILIP1, ADAR, ABCC6P1,
ECSCR, FLJ31715, LETM1, ARID5B, GNGT1, HTR1D, CLDN10, FBXL2, SPATA17, LOC284669, PLPP3, IKZF4, ADGRF5, SEC14L2, CFB, LOC145837, LINC00423, CATSPERG, TFAP2B, ANO2, CCNB3, DPPA5, SLC5A12, EYA1, TNC,
LRRN4, TMEM37, HMGN2P46, KNL1, SVEP1, SKIDA1, PNMA2, HOXA11, MCFD2, LOC100653005, KCNB1, ILDR1, NDRG4, ACTR3BP2, TTC41P, CXCL12, LOC100129029, MOCS1, NDST3, AKAP14, IFNA10, TCP10L3, POF1B, GOLGA6L2, WFDC5,
PHLDA2, CCDC83, KCNC1, LIF, DHRS2, PLEKHS1, IHO1, HBE1, TMPRSS2, BRPF3, OLFML2B, FCGR2C, SP110, CMYA5, ALDH4A1, GARNL3, PIR, KLF14, IL40, MOCOS, TRIM64EP, AMPD3, RNF148, ACADL, LOC100506368,
DACH2, LOC100506718, LOC100288911, IMPG1, TPM3, LINC00589, ADH6, ENTPD2, DIRAS2, MSI2, NPVF, FMN2, SSX3, NSD1, TMEM61, TBX5-AS1, TRIP12, LOC157273, SEMA6B, NEFM, LOC100507461, NTM, GARIN1B, CADPS, PCDHGB7,
LRIG3, PGAP1, LOC339260, PMFBP1, RERG, PLXNA2, SAR1A, CCDC157, FN3K, ST8SIA6, OR11A1, ST8SIA2, SLAMF9, POLR2A, TM4SF4, PIM3, PCDH7, LOC100507477, SLC22A23, MAPK11, INHA, GABRA2, PTHLH, RIPK4, SH3PXD2B,
LOC100506446, CORIN, SIX3, ACOXL, TM4SF18, ZSCAN12P1, UBAC2-AS1, LOC285768, NOX1, LOC100507221, LOC339568, ARPP21, HTR4, ITGA11, OR1D4, RGL3, GRASLND, NPTXR, ARHGEF11, SERTAD4BP, HNF1A, STK35, PGPEP1, AKAIN1, SEMA3A,
MTHFSD, PIM1, TTLL13, ANXA2P3, PIP4K2B, TBX10, OLIG3, H2BC15, LOC283475, CYP2C8, KIAA0408, PDLIM4, RBMXL2, LINC00645, TNFRSF11B, GOLGA6A, CELF3, GKN1, LOC441179, PRKCA, ABCA8, DMRTA2, PBOV1, LOC152286, KRT80,
PFKFB1, KRTAP5-9, HPRT1, PTGIS, OR5G1P, ATP2C1, CASP14, FGF12, SH2D5, KRT85, SLCO2B1, NANS, BPIFA3, FGF1, MFGE8, MOB3C, EQTN, C4orf33, MTA2, ADAM19, DNAAF19, PADI3, CIB4, PIK3CD, PAX4,
TTTY1, FUT8-AS1, FRMD6-AS1, DEPP1, NEK6, PCDHGA4, REDIC1, HOXA-AS2, HHATL, FGB, PLA2G2E, P2RY4, LOC285422, DISP2, CCDC150, MYC, FAM20A, NTN1, CERCAM, IVL, MMP2, SPATA31E1, SGTB, STAMBPL1, A2ML1,
IQCK, CCN4, H4C9, PKD2L1, BEST2, ZDHHC9, NKD1, BPY2, WWTR1, WFIKKN2, KCNS3, TBX18, POLR3G, PLPP2, PRR19, LRRC4C, SAMD10, AGTR1, RNASE7, ZC3H11D, APRG1, TMEM231, APOL4, LHFPL3, ASB7

Decreased expression (300):
SPATA6L, THPO, RPS11, BCAP29, FHIP1A, RPL23AP22, AGAP1, NPSR1-AS1, GRIA3, D21S2090E, PIK3C3, RASAL2, TOP2B, SACK1C, CEACAM7, KHDRBS1, LOC400590, LOC284898, SNTB2, ZNF568, PRKN, PER2, FILIP1L, MYO3B, FHAD1,
FSTL4, C20orf202, SGCB, CDY1, GDAP1L1, CAMK1D, SERPINC1, DDX52, PHLDB2, FUT6, IRAK2, CSE1L, GABRA5, FLRT2, STXBP6, CTBP1, MARVELD2, MT-CO2, TXNIP, TTTY6, SMURF2, NAV1, ZBTB2, KCNAB1, PLEKHA6,
LINC02877, SLIT2, CECR3, RTCA, LOC100507389, ZNF362, ANKS1B, SCN1A, ZNF626, FSTL5, OR7E2P, ACTRT3, HSD17B2, PER3, RPS29, C5orf46, ZNF584, LSM14A, FAM76A, GPD1L, SPIC, PAK5, DPP8, ZNF300P1, LOC221122,
NUP210P1, REG1CP, FSCB, PPL, WWTR1-AS1, MC2R, TAF1L, LOC100506526, ARHGEF39, HAPLN1, GALNTL6, EXD2, OR5AK4P, SIK2, RHOJ, PRTG, RGS7BP, GHSR, CPSF6, SPRY4-IT1, FER, LOC100134040, HMGB1, ADAMTS9, NELL1,
RPA2, PERP, BPIFB6, RPL41, DNASE2B, CTNND2, LOC646626, GADL1, SRSF12, PID1, PTGER3, TRIM16L, DPP6, FLI1, DST, HOPX, RNF168, ATG10, DNAAF6, OR1C1, UBE2I, GCFC2, WDR87, MCF2, LOC100286922,
NEXMIF, LOC388456, GRM5, SCAMP5, EHF, LPCAT4, DAB1, RENBP, SERPINB11, P4HA2, CYP2C18, NDUFS1, PLAAT3, COX11, LENEP, PPIL6, EDN3, DLEU7, ZFHX2, EIF3E, EPHB1, B3GALT5, CCDC171, TAS2R40, SLC28A2,
PPP2R2C, DRAXIN, HNRNPK, C9orf152, SH3BP4, AMELX, RCN1, AGT, TLL2, PCDHGA10, BTBD7, LOC100130264, DENND4C, LOC654841, MTAP, TOB2, CS, FETUB, LGR4, UBQLN4, EFHB, CTCF, KRT25, ANGEL2, CAPN7,
STPG2, SH3D19, NFATC3, ACY3, IGHV3OR16-13, HEPH, SNAP25, CD1E, RPS25, SLC26A7, LOC414300, SEZ6L, TMC2, ADRA1A, ADRB3, PWWP2A, HEATR4, ANKRD18A, SALL4, TOP1P2, OTUD7B, MIR9-1HG, PRRG3, C8orf48, MT-CO1,
PART1, GABRQ, C1orf21, NAALADL2-AS3, LOC285627, EIF4ENIF1, KANSL1, TAF1, PPP2R2B, LRP4, LOC728175, TEC, C1S, NPNT, PLPPR1, LRRC66, KLRB1, SCN2B, OR2L2, CFAP92, MMGT1, TMEM43, PGC, AHRR, LIN54,
SPN, CYB5R5, WNK3, PKHD1, TMEM54, KIT, RPS3A, TLCD3A, C2orf69, ZNF582, AKNA, TASOR, LINC03122, LOC727924, SLC10A4, SPATA8, EMILIN3, TTLL11, SOD3, ABHD1, RDH12, ZNF680, MANEAL, LINC00608, PRKAG3,
MASP1, RECK, JHY, IGHV7-81, LIX1L, ZNF709, ANTKMT, AK7, PARD3B, ARL6, MCHR2, PPP1R8, TMPRSS5, HMCN1, LRRC43, WDR49, JPH1, CELF4, GCNT4, INIP, HS3ST3B1, ST8SIA3, TRMT9B, MYO1D, NSFL1C,
SHC1, NTN4, PTPRB, LINC02873, SLC4A4, TERF1, SLC17A2, LOC100506125, VEZT, TSSK4, MFSD2A, SLC28A1, GRM2, WNT5A, YTHDF1, LOC100507351, RPL24, NCR1, MPDZ, LOC100288238, IDO2, HCFC2, TSPAN12, IL38, PRDM16

Set: JRA - Juvenile rheumatoid arthritis_Peripheral blood mononuclear cell_GSE7753
Study: GSE7753
Link: http://www.ncbi.nlm.nih.gov/geo/query/acc.cgi?acc=GSE7753
